Cell type: Myogenic cell, Adipose tissue
Species: Mus musculus
Database: CellMarker 2.0
Cell Ontology: CL:0008020
Papers: A stromal cell population that inhibits adipogenesis in mammalian fat depots. Nature 2018 (PMID 29925944)
Tissue: Adipose tissue
Condition: normal

Marker genes (6):
- Acta2 (actin alpha 2, smooth muscle, aorta): experiment (PMID 29925944)
- Myf5 (myogenic factor 5): experiment (PMID 29925944)
- Mylpf (myosin light chain, phosphorylatable, fast skeletal muscle): experiment (PMID 29925944)
- Myod1 (myogenic differentiation 1): experiment (PMID 29925944)
- Myog (myogenin): experiment (PMID 29925944)
- Tnnt3 (troponin T3, skeletal, fast): experiment (PMID 29925944)
